Set: nup98
Organism: Homo sapiens
Source: Harmonizome dataset GeneRIF Biological Term Annotations
Set type: biological term
Association: gene-biological term associations from literature-supported statements describing functions of genes
Measurement: association by literature curation
nucleoporin 98kDa. Signal-mediated nuclear import and export proceed through the nuclear pore complex (NPC), which is comprised of approximately 50 unique proteins collectively known as nucleoporins. The 98 kDa nucleoporin is generated through a biogenesis pathway that involves synthesis and proteolytic cleavage of a 186 kDa precursor protein. This cleavage results in the 98 kDa nucleoporin as well as a 96 kDa nucleoporin, both of which are localized to the nucleoplasmic side of the NPC. Rat studies show that the 98 kDa nucleoporin functions as one of several docking site nucleoporins of transport substrates. The human gene has been shown to fuse to several genes following chromosome translocations in acute myelogenous leukemia (AML) and T-cell acute lymphocytic leukemia (T-ALL). This gene is one of several genes located in the imprinted gene domain of 11p15.5, an important tumor-suppressor gene region. Alterations in this region have been associated with the Beckwith-Wiedemann syndrome, Wilms tumor, rhabdomyosarcoma, adrenocortical carcinoma, and lung, ovarian, and breast cancer. Alternative splicing of this gene results in several transcript variants; however, not all variants have been fully described. [provided by RefSeq, May 2010] (NCBI Entrez Gene Database, 4928)

Genes (17):
- CCDC28A (coiled-coil domain containing 28A)
- HHEX (hematopoietically expressed homeobox)
- HOXA11 (homeobox A11)
- HOXA13 (homeobox A13)
- HOXA9 (homeobox A9)
- HOXD11 (homeobox D11)
- KDM5A (lysine demethylase 5A)
- LGALS3 (galectin 3)
- NSD1 (nuclear receptor binding SET domain protein 1)
- NUP153 (nucleoporin 153)
- NUP88 (nucleoporin 88)
- NUP98 (nucleoporin 98 and 96 precursor)
- PRRX1 (paired related homeobox 1)
- PSIP1 (PC4 and SRSF1 interacting protein 1)
- RAE1 (ribonucleic acid export 1)
- TP53 (tumor protein p53)
- XPO1 (exportin 1)
